# peptidyl-cysteine S-nitrosylase activity

Organism: Bos taurus
Source: Gene Ontology annotations
Aspect: molecular function
Evidence codes: IEA electronic annotation; ISS sequence or structural similarity

Catalysis of the transfer of a nitric oxide (NO) group to a sulphur atom within a cysteine residue of a protein.

Genes annotated directly (3):
- NOS1 (nitric oxide synthase 1): enables, IEA
- GAPDH (glyceraldehyde-3-phosphate dehydrogenase): enables, ISS; IEA
- BLVRB (biliverdin reductase B): enables, ISS; IEA

Identifier: GO:0035605
Synonyms: S-nitrosylase activity
Parent terms: is a transferase activity, transferring nitrogenous groups; is a catalytic activity, acting on a protein
